microRNA set: chondroitin sulfate metabolic process (GO:0030204)
Species: Homo sapiens
Database: miEAA, GO Annotations indirect mature

microRNAs (98):
hsa-miR-124-3p hsa-miR-1251-3p hsa-miR-1255b-2-3p hsa-miR-1273h-5p hsa-miR-1285-3p hsa-miR-129-5p hsa-miR-1304-5p hsa-miR-1305 hsa-miR-144-5p hsa-miR-149-3p hsa-miR-153-5p hsa-miR-186-3p hsa-miR-186-5p hsa-miR-196a-3p hsa-miR-19a-3p hsa-miR-19b-3p hsa-miR-21-5p hsa-miR-2113 hsa-miR-25-5p hsa-miR-3065-5p hsa-miR-3074-5p hsa-miR-30b-3p hsa-miR-30c-1-3p hsa-miR-30c-2-3p hsa-miR-3122
hsa-miR-3133 hsa-miR-3161 hsa-miR-3187-5p hsa-miR-3197 hsa-miR-335-3p hsa-miR-338-3p hsa-miR-3609 hsa-miR-3689a-3p hsa-miR-3689b-3p hsa-miR-3689c hsa-miR-370-3p hsa-miR-383-5p hsa-miR-3913-5p hsa-miR-4282 hsa-miR-4291 hsa-miR-431-5p hsa-miR-4310 hsa-miR-4477a hsa-miR-450a-1-3p hsa-miR-4696 hsa-miR-4711-3p hsa-miR-4726-3p hsa-miR-4728-5p hsa-miR-4733-5p hsa-miR-4744
hsa-miR-4793-3p hsa-miR-5008-5p hsa-miR-510-3p hsa-miR-5189-5p hsa-miR-520g-3p hsa-miR-520h hsa-miR-541-3p hsa-miR-548ah-5p hsa-miR-592 hsa-miR-595 hsa-miR-597-5p hsa-miR-599 hsa-miR-603 hsa-miR-607 hsa-miR-612 hsa-miR-627-3p hsa-miR-629-3p hsa-miR-6507-5p hsa-miR-6512-3p hsa-miR-6513-5p hsa-miR-654-5p hsa-miR-661 hsa-miR-6720-5p hsa-miR-6721-5p hsa-miR-6759-3p
hsa-miR-6765-5p hsa-miR-6776-3p hsa-miR-6779-5p hsa-miR-6780a-5p hsa-miR-6785-5p hsa-miR-6788-5p hsa-miR-6799-5p hsa-miR-6844 hsa-miR-6860 hsa-miR-6883-5p hsa-miR-6893-3p hsa-miR-7106-5p hsa-miR-7152-5p hsa-miR-7157-5p hsa-miR-766-3p hsa-miR-7703 hsa-miR-7977 hsa-miR-8055 hsa-miR-8064 hsa-miR-8485 hsa-miR-873-3p hsa-miR-887-5p hsa-miR-939-3p
